GO term: 3-hydroxyacyl-CoA dehydratase activity
Species: Dictyostelium discoideum
Database: Gene Ontology annotations
Description: Catalysis of the reaction: a 3-hydroxy-fatty acyl-CoA = a (2E)-enoyl-CoA + H2O.
Identifier: GO:0018812
Parent terms: is a enoyl-CoA hydratase activity
Child terms with annotated genes: (2E)-enoyl-CoA hydratase activity (3); (2E)-butenoyl-CoA hydratase activity (1)
Aspect: molecular function
Evidence codes: IBA biological aspect of ancestor; IEA electronic annotation; ISS sequence or structural similarity

Genes annotated directly (4):
- DDB_G0278113 (hypothetical protein): enables, IBA
- DDB_G0278683 (hypothetical protein): enables, IBA
- DDB_G0294627 (MaoC-like dehydratase domain-containing protein): enables, IBA
- echs1 (enoyl Coenzyme A hydratase, mitochondrial): enables, ISS; IEA

Further genes annotated to more specific terms (1):
- mfeB (hypothetical protein)
